Gene set: GOBP_NEGATIVE_REGULATION_OF_POTASSIUM_ION_TRANSMEMBRANE_TRANSPORTER_ACTIVITY
Species: Homo sapiens
Database: MSigDB 2026.2.Hs, GO biological process
Description: negative regulation of potassium ion transmembrane transporter activity
Exact source: GO:1901017

Members (8):
ADAM23, ANK3, KCNE1, KCNE2, KCNE3, KCNQ1, KCNRG, LGI1
